Relations of Homo sapiens TM2D1 in curated interaction databases, through Pathway Commons

TM2D1 interacts with APLP2 (IntAct) [PMID 32814053]; APP (IntAct/BioGRID/HPRD) [PMID 11278849, 32814053]; ATG9A (BioGRID) [PMID 33961781]; CASP1 (IntAct) [PMID 32814053]; DPY19L4 (BioGRID) [PMID 33961781]; ELAVL1 (BioGRID) [PMID 19322201]; ONECUT1 (BIND) [PMID 14988562]; PCNX3 (BioGRID) [PMID 33961781]; TM2D3 (BioGRID) [PMID 33961781].